Muridae
Mus musculus, miEAA, MirGeneDB node family precursor

microRNAs (16):
mmu-mir-666 mmu-mir-879 mmu-mir-1955 mmu-mir-673 mmu-mir-540 mmu-mir-298 mmu-mir-3075 mmu-mir-667 mmu-mir-3099 mmu-mir-3112 mmu-mir-1962 mmu-mir-700 mmu-mir-674 mmu-mir-3068 mmu-mir-351 mmu-mir-3072
